Organism: Homo sapiens
Source: DSigDB
Evidence: Therapeutic Target Database

Inhibitor (4):
- GABRB2 (gamma-aminobutyric acid type A receptor subunit beta2)
- GABRG2 (gamma-aminobutyric acid type A receptor subunit gamma2)
- GLRA1 (glycine receptor alpha 1)
- GLRB (glycine receptor beta)

Compound: CHEMBL214151
